P7/8R
Caenorhabditis elegans, Alliance of Genome Resources curated wild-type expression

Postembryonic blast cells for ventral cord motorneurons, ventral hypodermis, vulva, male preanal ganglion; ventral hypodermis in L1

Identifier: WBbt:0004413
Parent terms: is a ventral cord blast cell

Genes expressed here (1):
- pal-1 (Homeobox protein pal-1): (embryo Ce, in situ reporter) PMID:31923384
